Set: phospholipid translocation (GO:0045332)
Species: Caenorhabditis elegans
Database: WormEnrichr library Coexpression Predicted GO Biological Process 2018
Set type: genes predicted for the term from their co-expression with genes already linked to it

Genes (142):
- egl-10 (Regulator of G-protein signaling egl-10)
- chc-1 (putative clathrin heavy chain 1)
- psme-4 (Proteasome activator complex subunit 4)
- gcy-28 (Receptor-type guanylate cyclase gcy-28)
- vps-11 (Vacuolar protein sorting-associated protein 11 homolog)
- nhl-2 (B box-type domain-containing protein)
- catp-1 (Cation-transporting P-type ATPase N-terminal domain-containing protein)
- hsp-90 (Heat shock protein 90)
- pigk-1 (Putative GPI-anchor transamidase)
- tsg-101 (Tumor susceptibility gene 101 protein)
- sqv-6 (Xylosyltransferase sqv-6;protein xylosyltransferase)
- Y47G6A.5 (Tyrosine-protein kinase)
- nxf-1 (Nuclear RNA export factor 1)
- sma-4 (Dwarfin sma-4;MH2 domain-containing protein)
- nkb-1 (Sodium/potassium-transporting ATPase subunit beta-1)
- F44E7.4 (Insulin-degrading enzyme)
- hpo-11 (Protein kinase domain-containing protein)
- rle-1 (Regulation of longevity by E3 ubiquitin-protein ligase)
- sma-10 (Leucine-rich repeats and immunoglobulin-like domains protein sma-10)
- Y54E10A.11 (E3 ubiquitin-protein ligase listerin)
- unc-16 (JNK-interacting protein)
- glo-4 (X-linked retinitis pigmentosa GTPase regulator homolog)
- ace-2 (Carboxylic ester hydrolase)
- phka-1 (Phosphorylase b kinase regulatory subunit;putative phosphorylase b kinase regulatory subunit alpha)
- rps-4 (Small ribosomal subunit protein eS4)
- hecd-1 (E3 ubiquitin-protein ligase;E3 ubiquitin-protein ligase hecd-1)
- rde-12 (DEAD-box ATP-dependent RNA helicase rde-12)
- rbc-1 (RAVE complex protein Rav1 C-terminal domain-containing protein)
- copb-1 (Coatomer subunit beta)
- smgl-1 (Neuroblastoma-amplified sequence)
- gcy-12 (Receptor-type guanylate cyclase gcy-12)
- hsp-6 (Heat shock protein hsp-6)
- daf-2 (Insulin-like receptor subunit beta;Protein kinase domain-containing protein;receptor protein-tyrosine kinase)
- F22G12.4 (ANK_REP_REGION domain-containing protein;FYVE-type domain-containing protein)
- ubr-1 (E3 ubiquitin-protein ligase ubr-1)
- agef-1 (SEC7 domain-containing protein)
- pitr-1 (Phosphate transporter)
- iars-1 (Isoleucine--tRNA ligase, cytoplasmic)
- copa-1 (Coatomer subunit alpha)
- eelo-2 (Peptidase M3A/M3B catalytic domain-containing protein)
- hgap-2 (Ral GTPase-activating protein subunit alpha/beta N-terminal domain-containing protein;Rap-GAP domain-containing protein)
- pifk-1A (1-phosphatidylinositol 4-kinase;PhosphoInositide Four Kinase (PI-4 Kinase))
- tars-1 (Threonine--tRNA ligase, cytoplasmic;threonine--tRNA ligase)
- unc-116 (Kinesin heavy chain)
- sel-2 (Putative neurobeachin homolog)
- klf-1 (Kruppel-like factor 1)
- eat-6 (Sodium/potassium-transporting ATPase subunit alpha)
- hsp-1 (Heat shock protein hsp-1)
- cul-3 (Cullin family profile domain-containing protein;Cullin neddylation domain-containing protein;Cullin-3)
- K02F3.2 (putative calcium-binding mitochondrial carrier K02F3.2)
- eef-2 (Elongation factor 2)
- trpp-8 (Trafficking protein particle complex subunit 8)
- rabx-5 (Rab5 GDP/GTP exchange factor)
- cogc-1 (Conserved oligomeric Golgi complex subunit 1)
- par-1 (Serine/threonine-protein kinase par-1)
- ttc-7 (TPR_REGION domain-containing protein;Tetratricopeptide repeat protein 7 N-terminal domain-containing protein)
- cnt-1 (ANK_REP_REGION domain-containing protein;Arf-GAP with coiled-coil, ANK repeat and PH domain-containing protein 2;Truncated cnt-1)
- uso-1 (Uso1_p115_head domain-containing protein)
- pgp-11 (P-GlycoProtein related)
- rpl-7 (Large ribosomal subunit protein uL30)
- eel-1 (HECT-type E3 ubiquitin transferase)
- him-4 (EGF-like domain-containing protein;Ig-like domain-containing protein)
- cyld-1 (ubiquitinyl hydrolase 1)
- dkf-2 (Serine/threonine-protein kinase dkf-2)
- nhx-8 (Sodium/hydrogen exchanger)
- ipla-1 (Intracellular phospholipase A1)
- rme-8 (J domain-containing protein)
- zyg-8 (Serine/threonine-protein kinase zyg-8)
- fshr-1 (G-protein coupled receptors family 1 profile domain-containing protein)
- lpd-3 (Bridge-like lipid transfer protein family member 1 C-terminal domain-containing protein)
- fln-1 (Calponin-homology (CH) domain-containing protein;FiLamiN (actin binding protein) homolog)
- F55F10.1 (Midasin;VWFA domain-containing protein)
- znfx-1 (NFX1-type zinc finger-containing protein 1 homolog)
- ncr-1 (NPC intracellular cholesterol transporter 1 homolog 1)
- prdh-1 (Proline dehydrogenase 1, mitochondrial)
- gcn-1 (TOG domain-containing protein)
- xrn-1 (5'-3' exoribonuclease 1)
- egl-4 (cGMP-dependent protein kinase;cGMP-dependent protein kinase egl-4)
- unc-11 (Phosphatidylinositol-binding clathrin assembly protein unc-11)
- Y92H12A.2 (E3 ubiquitin-protein ligase;HECT-type E3 ubiquitin transferase)
- tftc-1 (GTF3C1 extended winged-helix domain-containing protein)
- ego-2 (BRO1 domain-containing protein)
- alkb-8 (Fe2OG dioxygenase domain-containing protein)
- abt-2 (ABC transporter domain-containing protein)
- hipr-1 (Huntington interacting protein related 1)
- abcf-3 (ABC transporter domain-containing protein)
- alx-1 (Apoptosis-linked gene 2-interacting protein X 1)
- hpo-29 (N-alpha-acetyltransferase 16, NatA auxiliary subunit)
- pad-1 (Protein pad-1)
- mca-3 (Calcium-transporting ATPase)
- itr-1 (Inositol 1,4,5-trisphosphate receptor itr-1)
- ears-1 (glutamate--tRNA ligase)
- glna-1 (glutaminase)
- kcc-1 (K+/Cl-Cotransporter;Solute carrier family 12 member 6)
- prk-1 (Serine/threonine-protein kinase 1)
- nuo-5 (NADH-ubiquinone oxidoreductase 75 kDa subunit, mitochondrial)
- gap-3 (Ras-GAP domain-containing protein;SH2 domain-containing protein)
- tbc-14 (TBC1 domain family member 15)
- spl-3 (sphinganine-1-phosphate aldolase)
- vps-54 (Vacuolar protein sorting-associated protein 54)
- phkb-1 (Phosphorylase b kinase regulatory subunit)
- tank-1 (Poly)
- mrp-2 (ABC-type glutathione-S-conjugate transporter)
- epg-5 (Ectopic P granules protein 5)
- gon-2 (LSDAT_euk domain-containing protein;Transient receptor potential channel)
- bre-3 (Beta-1,4-mannosyltransferase bre-3)
- sec-16A.1 (Protein transport protein sec-16A.1)
- atl-1 (Serine/threonine-protein kinase ATR;non-specific serine/threonine protein kinase)
- nsun-2 (Doublecortin domain-containing protein;SAM-dependent MTase RsmB/NOP-type domain-containing protein;tRNA (cytosine(34)-C(5))-methyltransferase)
- tax-6 (Serine/threonine-protein phosphatase 2B catalytic subunit)
- kcc-2 (K+/Cl-Cotransporter)
- pod-2 (acetyl-CoA carboxylase;biotin carboxylase)
- wars-1 (Tryptophan--tRNA ligase, cytoplasmic)
- B0303.11 (Solute carrier family 12 protein B0303.11)
- mars-1 (Methionine--tRNA ligase, cytoplasmic;tRNA-binding domain-containing protein)
- pde-2 (putative 3',5'-cyclic phosphodiesterase pde-2)
- catp-7 (Cation-transporting ATPase)
- R06F6.8 (Guanine nucleotide exchange factor subunit R06F6.8)
- tbc-9 (Rab-GAP TBC domain-containing protein)
- unc-22 (Twitchin;non-specific serine/threonine protein kinase)
- cand-1 (Cullin-associated NEDD8-dissociated protein 1)
- zyg-9 (Zygote defective protein 9)
- marc-6 (RING-type E3 ubiquitin transferase)
- rack-1 (Small ribosomal subunit protein RACK1)
- cars-1 (Cysteine--tRNA ligase, cytoplasmic)
- ints-1 (Integrator complex subunit 1 RPB2-binding domain-containing protein)
- pezo-1 (Piezo-type mechanosensitive ion channel component 1)
- smg-1 (Serine/threonine-protein kinase smg-1)
- Y70G10A.3 (Solute carrier organic anion transporter family member)
- par-4 (Serine/threonine-protein kinase par-4)
- dhc-1 (Dynein heavy chain, cytoplasmic)
- let-765 (Protein strawberry notch homolog)
- Y54E2A.4 (Activating signal cointegrator 1 complex subunit 3;SEC63 domain-containing protein)
- vps-13D (Ricin B-type lectin domain-containing protein)
- pmr-1 (Calcium-transporting ATPase)
- gon-1 (A disintegrin and metalloproteinase with thrombospondin motifs gon-1;Peptidase M12B domain-containing protein)
- cpna-1 (Copine family protein 1)
- gmps-1 (putative GMP synthase)
- gtl-1 (TRPM SLOG domain-containing protein)
- egl-8 (1-phosphatidylinositol 4,5-bisphosphate phosphodiesterase;1-phosphatidylinositol 4,5-bisphosphate phosphodiesterase beta egl-8;Phosphoinositide phospholipase C)
- F46F11.1 (Inositol hexakisphosphate and diphosphoinositol-pentakisphosphate kinase)
- haf-2 (ABC-type antigen peptide transporter)
